Organism: Mus musculus
Source: Gene Ontology annotations
Aspect: biological process
Further genes annotated only to more specific terms: 368
Evidence codes: IBA biological aspect of ancestor; IMP mutant phenotype; NAS non-traceable author statement

Genes annotated directly (5):
- Ncbp3 (nuclear cap binding subunit 3): involved in, NAS PMID:26382858
- Tsn (translin): involved in, NAS PMID:21552258
- Dicer1 (dicer 1, ribonuclease type III): acts upstream of or within, IMP PMID:15713842
- Ncbp1 (nuclear cap binding protein subunit 1): involved in, NAS PMID:26382858
- Tsnax (translin-associated factor X): involved in, NAS PMID:21552258

Genes annotated directly: involved in, IBA (8):
- Ago1 (argonaute RISC catalytic subunit 1)
- Ago2 (argonaute RISC catalytic subunit 2)
- Ago3 (argonaute RISC catalytic subunit 3)
- Ago4 (argonaute RISC catalytic subunit 4)
- Helz (helicase with zinc finger domain)
- Helz2 (helicase with zinc finger 2, transcriptional coactivator)
- Mov10 (Mov10 RISC complex RNA helicase)
- Mov10l1 (Mov10 like RISC complex RNA helicase 1)

Complexes and other annotated entities (2):
- Alternative nuclear cap-binding complex: involved in, NAS PMID:26382858
- C3PO endoribonuclease complex: involved in, NAS PMID:21552258

GO term: regulatory ncRNA-mediated post-transcriptional gene silencing
A posttranscriptional gene silencing pathway in which regulatory RNAs elicit silencing of specific target genes, either by mRNA destabilization or inhibition of translation.
Identifier: GO:0035194
Synonyms: ncRNA-mediated post-transcriptional gene silencing; posttranscriptional gene silencing by RNA; RNA-dependent post-transcriptional gene silencing; RNA-mediated post-transcriptional gene silencing; RNA-mediated posttranscriptional gene silencing
Parent terms: is a post-transcriptional gene silencing; is a regulatory ncRNA-mediated gene silencing
Child terms with annotated genes: lncRNA-mediated post-transcriptional gene silencing (1); miRNA-mediated post-transcriptional gene silencing (369); siRNA-mediated post-transcriptional gene silencing (1); piRNA-mediated gene silencing by mRNA destabilization (5)
